Clathrin, heavy chain/VPS, 7-fold repeat
Homo sapiens, Harmonizome dataset InterPro Predicted Protein Domain Annotations

Link: https://www.ebi.ac.uk/interpro/entry/IPR000547
Set type: protein domain
Association: protein-protein domain associations by sequence similarity to domain signatures
Measurement: association by computational motif search

Genes (7):
- CLTC (clathrin heavy chain)
- CLTCL1 (clathrin heavy chain like 1)
- TGFBRAP1 (transforming growth factor beta receptor associated protein 1)
- VPS11 (VPS11 core subunit of CORVET and HOPS complexes)
- VPS18 (VPS18 core subunit of CORVET and HOPS complexes)
- VPS39 (VPS39 subunit of HOPS complex)
- VPS41 (VPS41 subunit of HOPS complex)
